Phenotype: accumulated germline cell corpses
Species: Caenorhabditis elegans
Database: WormBase phenotype annotations
Description: Animals exhibit an increase in the quantity of germ line cells that have undergone programmed cell death but have not been engulfed.
Identifier: WBPhenotype:0001180
Parent terms: is a accumulated cell corpses

Genes whose perturbation gives this phenotype (244):
- rpn-6.1: (RNAi) WBPaper00038381
- pat-3: (RNAi) WBPaper00038381
- spk-1: (RNAi) WBPaper00038381
- F22G12.3: (RNAi) WBPaper00038381
- vha-13: (RNAi) WBPaper00038381
- vab-1 (Ephrin receptor 1): (RNAi) WBPaper00040629
- unc-32: (RNAi) WBPaper00038381
- sly-1: (RNAi) WBPaper00038381
- nspb-3: (RNAi) WBPaper00038381
- algn-2: (RNAi) WBPaper00038381
- R186.3: (RNAi) WBPaper00038381
- T02H6.11: (RNAi) WBPaper00038381
- unc-108 (Ras-related protein Rab-2): (allele) WBPaper00031470; (RNAi) WBPaper00031498; (RNAi) WBPaper00031470
- tbx-33: (RNAi) WBPaper00038381
- W03C9.5: (RNAi) WBPaper00031805; (RNAi) WBPaper00036059; (RNAi) WBPaper00036342
- pap-1: (RNAi) WBPaper00038381
- txdc-9: (allele) WBPaper00032272
- syx-5: (RNAi) WBPaper00038381
- T01C3.11: (RNAi) WBPaper00038381
- ppk-1: (RNAi) WBPaper00038381
- C56A3.8 (Phosphatidylinositol 4-kinase type 2): (RNAi) WBPaper00038381
- mua-3: (RNAi) WBPaper00038381
- skr-2: (RNAi) WBPaper00031605
- dhs-3: (allele) WBPaper00044144
- epi-1: (RNAi) WBPaper00038381
- tbg-1: (RNAi) WBPaper00038381
- ned-8: (RNAi) WBPaper00038381; (RNAi) WBPaper00031605
- atp-4 (ATP synthase-coupling factor 6, mitochondrial): (RNAi) WBPaper00038381
- vps-39: (RNAi) WBPaper00032272; (RNAi) WBPaper00031805; (RNAi) WBPaper00036059
- dpy-23 (AP-2 complex subunit mu): (RNAi) WBPaper00042428
- vps-16: (allele) WBPaper00032272; (RNAi) WBPaper00032272; (RNAi) WBPaper00031805
- atp-1: (RNAi) WBPaper00038381
- pgm-3: (RNAi) WBPaper00038381
- rme-8: (RNAi) WBPaper00038381
- szy-4: (RNAi) WBPaper00038381
- rfl-1: (RNAi) WBPaper00031605
- cdc-26: (RNAi) WBPaper00038381
- dhc-3: (RNAi) WBPaper00038381
- ubc-12 (NEDD8-conjugating enzyme ubc-12): (RNAi) WBPaper00031605
- cct-1: (RNAi) WBPaper00038381
- cyk-4: (RNAi) WBPaper00038381
- nhr-25: (RNAi) WBPaper00038381
- vps-29: (RNAi) WBPaper00035888
- akt-1: (RNAi) WBPaper00041495
- vha-19: (RNAi) WBPaper00038381
- nud-1: (RNAi) WBPaper00038381
- mrg-1: (RNAi) WBPaper00040569
- nssp-34: (RNAi) WBPaper00038381
- snfc-5: (RNAi) WBPaper00038381
- npp-7: (RNAi) WBPaper00038381
- vps-41: (RNAi) WBPaper00032272; (RNAi) WBPaper00031805
- gck-1: (RNAi) WBPaper00038381
- C14C11.4: (RNAi) WBPaper00038381
- rpl-3: (RNAi) WBPaper00038381
- cbp-1: (RNAi) WBPaper00038381
- met-2: (allele) WBPaper00044637
- snx-13: (RNAi) WBPaper00031805
- apa-2: (RNAi) WBPaper00042428
- cyk-7: (RNAi) WBPaper00038381
- tads-1: (RNAi) WBPaper00038381
- Y51A2A.4: (RNAi) WBPaper00038381
- rmd-1: (RNAi) WBPaper00038381
- tomm-40: (RNAi) WBPaper00038381
- hrpr-1: (RNAi) WBPaper00038381
- rpn-3: (RNAi) WBPaper00038381
- tat-5: (RNAi) WBPaper00038381
- air-1: (RNAi) WBPaper00038381
- rnr-1: (RNAi) WBPaper00038381
- F35C5.3: (RNAi) WBPaper00038381
- icd-1: (RNAi) WBPaper00044144
- nuaf-7: (RNAi) WBPaper00035888
- ubq-1 (Ubiquitin-related): (RNAi) WBPaper00038381
- stim-1: (RNAi) WBPaper00033198
- ced-1: (RNAi) WBPaper00031805; (RNAi) WBPaper00036059
- rpl-4: (RNAi) WBPaper00038381
- let-754: (RNAi) WBPaper00038381
- nspb-2 (Nematode Specific Peptide family, group B): (RNAi) WBPaper00038381
- cars-1: (RNAi) WBPaper00038381
- rab-5: (RNAi) WBPaper00038381; (RNAi) WBPaper00031805; (RNAi) WBPaper00034674; 2 more
- C01B9.1 (DUF38 domain-containing protein): (RNAi) WBPaper00038381
- lin-41: (RNAi) WBPaper00038381
- sca-1: (RNAi) WBPaper00038381
- egl-38: (allele) WBPaper00028561
- T04A8.7: (RNAi) WBPaper00038381
- vha-9: (RNAi) WBPaper00038381
- ule-1: (RNAi) WBPaper00038381
- etc-1: (RNAi) WBPaper00038381
- nspb-4: (RNAi) WBPaper00038381
- erfa-3: (RNAi) WBPaper00038381
- T05G5.17: (RNAi) WBPaper00038381
- rab-7: (RNAi) WBPaper00031805; (RNAi) WBPaper00036059; (RNAi) WBPaper00036342
- dyn-1: (RNAi) WBPaper00038381; (RNAi) WBPaper00042428
- jph-1: (RNAi) WBPaper00036041
- pod-1: (RNAi) WBPaper00038381
- ints-4: (RNAi) WBPaper00038381
- tpxl-1: (RNAi) WBPaper00038381
- acs-1: (RNAi) WBPaper00038381
- vha-17: (RNAi) WBPaper00038381
- rnr-2: (RNAi) WBPaper00038381
- nspb-1: (RNAi) WBPaper00038381
- bub-1: (RNAi) WBPaper00038381
- rad-54.L: (RNAi) WBPaper00037879
- xpb-1: (RNAi) WBPaper00037879
- nhr-112: (RNAi) WBPaper00038381
- T16H12.9: (RNAi) WBPaper00035888
- daf-16: (RNAi) WBPaper00041495
- sec-23: (RNAi) WBPaper00038381
- ify-1: (RNAi) WBPaper00038381
- vps-26: (RNAi) WBPaper00035888
- let-526: (RNAi) WBPaper00038381
- emc-2: (RNAi) WBPaper00038381
- vps-34: (RNAi) WBPaper00031805; (RNAi) WBPaper00036342; (RNAi) WBPaper00040691; 1 more
- rnp-4: (RNAi) WBPaper00038381
- cct-5: (RNAi) WBPaper00038381
- cap-1: (RNAi) WBPaper00038381
- dut-1 (dUTP diphosphatase): (RNAi) WBPaper00035564
- C11E4.6: (RNAi) WBPaper00038381
- rbx-1: (RNAi) WBPaper00037867; (RNAi) WBPaper00031605
- pcn-1: (RNAi) WBPaper00038381
- gspd-1 (Glucose-6-phosphate 1-dehydrogenase): (RNAi) WBPaper00042351
- spd-5: (RNAi) WBPaper00035332
- arp-11: (RNAi) WBPaper00038381
- atp-3: (RNAi) WBPaper00038381
- F01G10.9: (RNAi) WBPaper00038381
- vha-1: (RNAi) WBPaper00038381
- mdt-15: (RNAi) WBPaper00038381
- cwf-19L2 (CWF19-like protein 2 homolog): (RNAi) WBPaper00038381
- snr-1: (RNAi) WBPaper00038381
- lst-4: (allele) WBPaper00048406; (RNAi) WBPaper00035888; (RNAi) WBPaper00038320
- R186.8 (39S ribosomal protein L33, mitochondrial): (RNAi) WBPaper00038381
- plk-1: (RNAi) WBPaper00038381
- clec-208 (C-type lectin domain-containing protein): (RNAi) WBPaper00038381
- T05H4.11: (RNAi) WBPaper00038381
- T05B11.7: (RNAi) WBPaper00031805
- piki-1: (allele) WBPaper00048406
- xnp-1: (RNAi) WBPaper00038381
- uba-1: (RNAi) WBPaper00038381
- vab-15: (RNAi) WBPaper00038381
- cct-7: (RNAi) WBPaper00038381
- vps-45: (RNAi) WBPaper00031805
- ced-6: (allele) WBPaper00044144
- arg-1: (RNAi) WBPaper00034675
- apn-1: (RNAi) WBPaper00035564
- snx-17: (RNAi) WBPaper00031805
- syp-4: (RNAi) WBPaper00035253
- vha-12: (RNAi) WBPaper00038381
- dlc-1: (RNAi) WBPaper00044144
- mog-7: (RNAi) WBPaper00038381
- hel-1 (Spliceosome RNA helicase DDX39B homolog): (RNAi) WBPaper00038381
- mfsd-13.2: (RNAi) WBPaper00038381
- ccz-1: (RNAi) WBPaper00036059
- Y32G9B.1: (RNAi) WBPaper00038381
- snx-1: (RNAi) WBPaper00035888
- pax-2: (allele) WBPaper00028561
- perm-1: (RNAi) WBPaper00038381
- tpst-2 (Putative protein-tyrosine sulfotransferase): (RNAi) WBPaper00038381
- daf-2: (RNAi) WBPaper00028420
- cct-6: (RNAi) WBPaper00038381
- car-1: (RNAi) WBPaper00026857
- erm-1: (RNAi) WBPaper00038381
- apx-1 (Anterior pharynx in excess protein 1;Delta-like protein;EGF-like domain-containing protein): (RNAi) WBPaper00034675
- copd-1: (RNAi) WBPaper00038381
- spcs-1 (Signal peptidase complex subunit 1): (RNAi) WBPaper00038381
- mrps-10: (RNAi) WBPaper00038381
- gfat-2: (RNAi) WBPaper00038381
- rpn-2: (RNAi) WBPaper00038381
- tba-1: (RNAi) WBPaper00038381
- cpb-3: (RNAi) WBPaper00035332
- vps-11 (Vacuolar protein sorting-associated protein 11 homolog): (allele) WBPaper00032272; (RNAi) WBPaper00032272; (RNAi) WBPaper00031805
- atad-3: (RNAi) WBPaper00038381
- sna-3: (RNAi) WBPaper00038381
- skr-7: (RNAi) WBPaper00031605
- wah-1: (RNAi) WBPaper00029228
- lgc-46: (RNAi) WBPaper00038381
- ula-1 (NEDD8-activating enzyme E1 regulatory subunit): (RNAi) WBPaper00031605
- Y110A7A.25: (allele) WBPaper00048406
- C36A4.4: (RNAi) WBPaper00038381
- rad-51: (RNAi) WBPaper00003984; (RNAi) WBPaper00037717; (RNAi) WBPaper00037879
- snx-6: (RNAi) WBPaper00035888
- let-502: (RNAi) WBPaper00038381
- skr-1: (RNAi) WBPaper00031605
- ani-2: (RNAi) WBPaper00038381
- xpd-1: (RNAi) WBPaper00037879
- F26C11.3 (uncharacterized protein): (RNAi) WBPaper00038381
- ZC247.1: (RNAi) WBPaper00038381
- F21D12.2: (RNAi) WBPaper00038381
- thoc-2: (RNAi) WBPaper00038381
- gld-3: (RNAi) WBPaper00038381
- rnp-9: (RNAi) WBPaper00044006
- cpl-1: (allele) WBPaper00045278; (RNAi) WBPaper00045278
- etr-1: (RNAi) WBPaper00038381
- ced-5: (allele) WBPaper00044144
- vtip-1: (RNAi) WBPaper00038381
- agef-1: (RNAi) WBPaper00038381
- ZC376.8: (RNAi) WBPaper00038381
- Y54F10AR.1: (RNAi) WBPaper00038381
- vps-33.1: (allele) WBPaper00032272; (RNAi) WBPaper00032272
- ced-9: (allele) WBPaper00040175; (RNAi) WBPaper00035332; (RNAi) WBPaper00003470; 4 more
- oma-1: (RNAi) WBPaper00038381
- asb-1: (RNAi) WBPaper00038381
- gld-2 (Poly(A) RNA polymerase gld-2;polynucleotide adenylyltransferase): (RNAi) WBPaper00038381
- knl-2: (RNAi) WBPaper00038381
- nspb-5: (RNAi) WBPaper00038381
- npp-20: (RNAi) WBPaper00038381
- vha-10: (RNAi) WBPaper00038381
- gla-3: (allele) WBPaper00044144; (RNAi) WBPaper00035888; (RNAi) WBPaper00036352; 1 more
- aha-1 (Aryl hydrocarbon receptor nuclear translocator homolog): (RNAi) WBPaper00036343
- snr-6: (RNAi) WBPaper00038381
- paa-1: (RNAi) WBPaper00038381
- rike-1: (RNAi) WBPaper00038381
- ced-4 (Cell death protein 4): (RNAi) WBPaper00035332
- trpp-3: (RNAi) WBPaper00038381
- cgh-1 (ATP-dependent RNA helicase cgh-1): (RNAi) WBPaper00004905
- kin-19: (RNAi) WBPaper00038381
- clic-1: (RNAi) WBPaper00031805
- efr-3: (RNAi) WBPaper00038381
- ifg-1: (RNAi) WBPaper00031847; (RNAi) WBPaper00040175
- T02H6.3 (BgtE-): (RNAi) WBPaper00038381
- B0041.9: (RNAi) WBPaper00038381
- pat-10: (RNAi) WBPaper00038381
- cogc-2 (Conserved oligomeric Golgi complex subunit 2): (RNAi) WBPaper00038381
- vha-4: (RNAi) WBPaper00038381
- vps-18: (allele) WBPaper00032272; (RNAi) WBPaper00032272; (RNAi) WBPaper00031805
- cul-1: (RNAi) WBPaper00031605
- F46A8.3: (RNAi) WBPaper00038381
- apb-1: (RNAi) WBPaper00042428
- ocrl-1: (RNAi) WBPaper00048406
- rab-14: (RNAi) WBPaper00037661
- tfg-1: (RNAi) WBPaper00038381
- rpn-7: (RNAi) WBPaper00038381
- ced-10: (RNAi) WBPaper00040629
- egg-1: (RNAi) WBPaper00038381
- chc-1: (RNAi) WBPaper00038381; (RNAi) WBPaper00031805; (RNAi) WBPaper00042428; 1 more
- ccm-3: (RNAi) WBPaper00038381
- sand-1: (RNAi) WBPaper00036059
- F21D5.7: (RNAi) WBPaper00038381
- sec-61.A: (RNAi) WBPaper00038381
- rpn-1: (RNAi) WBPaper00038381
- misc-1: (RNAi) WBPaper00038273
- iff-1: (RNAi) WBPaper00038381
- ZK686.3: (RNAi) WBPaper00038381
- scrm-1: (RNAi) WBPaper00036041
- mtm-1: (allele) WBPaper00048406; (RNAi) WBPaper00040691; (RNAi) WBPaper00038317; 1 more
- ran-1: (RNAi) WBPaper00038381
